regulation of sprouting angiogenesis
Bos taurus, Gene Ontology annotations

Any process that modulates the frequency, rate or extent of sprouting angiogenesis.

Identifier: GO:1903670
Parent terms: is a regulation of angiogenesis
Regulates: regulates sprouting angiogenesis
Child terms with annotated genes: negative regulation of sprouting angiogenesis (8); positive regulation of sprouting angiogenesis (12)
Aspect: biological process
Evidence codes: IBA biological aspect of ancestor; IEA electronic annotation; IMP mutant phenotype; ISS sequence or structural similarity

Genes annotated directly (4):
- PPP1R16B (protein phosphatase 1 regulatory subunit 16B): involved in, IMP PMID:26806547; IBA
- TSPAN18 (tetraspanin 18): involved in, IEA; ISS
- RHOJ (ras homolog family member J): involved in, IEA
- GLUL (glutamate-ammonia ligase): involved in, ISS

Further genes annotated to more specific terms (20):
- IL10 (interleukin 10)
- ALOX5 (arachidonate 5-lipoxygenase)
- FGF2 (fibroblast growth factor 2)
- FGF1 (fibroblast growth factor 1)
- CREB3L1 (cAMP responsive element binding protein 3 like 1)
- FUT1 (fucosyltransferase 1)
- KLF2 (KLF transcription factor 2)
- PKM (pyruvate kinase M1/2)
- E2F2 (E2F transcription factor 2)
- ITGA5 (integrin subunit alpha 5)
- DLL1 (delta like canonical Notch ligand 1)
- TGM2 (transglutaminase 2)
- SMAD1 (SMAD family member 1)
- KLF4 (KLF transcription factor 4)
- PDPK1 (3-phosphoinositide dependent protein kinase 1)
- ZNF354C (zinc finger protein 354C)
- THBS1 (thrombospondin 1)
- PIK3CB (phosphatidylinositol-4,5-bisphosphate 3-kinase catalytic subunit beta)
- SYNJ2BP (synaptojanin 2 binding protein)
- JMJD8 (jumonji domain containing 8)
